Cervical adenocarcinoma
Homo sapiens, miEAA, MNDR precursor

microRNAs (2):
hsa-mir-27a, hsa-mir-9-1
